# PMC5637904-PATH-243-193-s016.xlsx-human Up In Fat SOX11-Table S5A Upregulated Genes In Tumours From DCIS-SOX11 Cells Compared To DCIS-lacZ Cells Injected Into Mammary Fat Pad

Organism: Homo sapiens
Source: Enrichr library Rummagene signatures
Set type: gene sets mined from supplementary tables of open-access papers
Resource: https://rummagene.com/

Labelled up (814):
CYRIA PCDHGB2 SUFU ST3GAL2 LDHD TMOD2 NUTM2D STON1-GTF2A1L ARFIP2 CHPF GALNT6 REV3L ITGA2 SASH1 PCDHGA8 NNMT ARHGAP22 ACVR1B LMAN1 PDCD4 CHD5 PRNP ARL4A CHADL CALML3
RHD PHLDA3 BNC2 SCPEP1 LRRTM2 ADGRL3 COX6B2 HIPK2 COL17A1 GDF15 ICAM5 FMN1 IYD PCDHGA6 KIFC3 SIDT1 PTK7 APOBEC3G AP3B2 FBXW7 ALDH1L1 ADGRG2 EPHA4 XPC DCBLD2
GNG11 NT5E GNG2 LCE1C RGS12 PADI4 CLPTM1L EPHX1 PRB1 VEGFC APBA1 PCDHGC3 SESN1 COBLL1 GRAMD4 COL8A1 CTSB CLSTN1 BSDC1 LPCAT3 APOD TOGARAM1 ALDH4A1 MCAM FXYD3
HLA-DRA NHLH2 RPS6KA5 PRKACB CUX1 DHRS9 RNF13 NUTM2F GNB4 UGT2B4 ZNF266 TNFRSF10C CCDC180 PRSS21 ADARB1 ALCAM SULF1 CNGA1 CRTC1 ARMCX5-GPRASP2 FAM171A2 TNFRSF10B MTSS1 NFE2L1 LAMA1
COL4A5 PCDHGA2 BAMBI GBF1 SLC5A9 TMEM86A SLC38A11 PCDHB15 RGMB SOX13 STEAP3 PLSCR4 SORBS1 PTPRS LEF1 TNFRSF10D PLAG1 NOMO2 APH1B SNCA ITPRID1 PCDHGA12 TENM2 SYT12 GALNT10
LCE1E DNAH3 SHISA2 NES MAPK11 CCDC80 APOBEC3D DPYD GPR135 TMEM229B PLPP3 ABCG1 PCDHGB6 COL4A6 LIMA1 SERPINH1 CNTNAP3 SCN5A PLA2G7 SCRG1 SLC39A7 THBS2 VIPR1 ZMAT3 TMEM79
SORL1 ARHGAP29 PDZD7 FKBP14 ATP2B1 P2RY2 HHAT CD44 PCDHGA9 PRB4 YIPF2 MROH7 INKA2 FRMD6 AQP3 GSTM5 PCNX2 SEMA5A UCP2 GAMT ZDHHC4 TRABD2B HS2ST1 LRP12 TTC3
SYNE3 TMEM59L ABCB9 DHX36 APOBEC3H SYTL1 CLDN19 SEMA4G PPFIBP1 APOBEC3B PTK2B MRAP2 PLPP4 KCNJ16 EPAS1 TNIK COQ8A GGTLC2 CERCAM KCNF1 RRM2B NRP2 INPP5D CADM4 DUOXA1
PSMD5 GGT1 FXYD6 THTPA HS3ST3A1 IGFBP2 PAK3 STC1 SLFN13 RGMA DUOX2 SH3BP5L B4GALT3 NUAK2 MCC SACS PSEN2 CLCA2 GRINA HEY1 FXYD6P3 NAGLU ABCA4 BDKRB1 BGLAP
FZD3 CREB3L2 CAMKK1 MAN1C1 ETNK2 SPP1 RASA3 APOBEC3F HAS3 KCNMB1 CREB3L4 PRR5L CNIH3 EARS2 LGALS12 SCN1B PCDHGA4 ART3 STOM PDE4DIP FBXO27 PDZD4 GRIP1 GCSAM ACP5
SREBF1 ZHX3 F2R IL1RAP GALNT2 CTNNBIP1 LPAR1 ZNF561 TOM1L2 PBXIP1 NID1 PYCR2 EDEM3 MFAP3L RASD2 GAS6 IER5 SESN2 SLC46A1 MAPKAPK3 CLEC7A SNX29 SERPINE2 PCDHGA7 NTN5
MAGED2 ADAM10 CNTNAP3C RGS5 GPC6 REEP6 PCDHGA10 NDRG4 DEPTOR BPIFB2 ABCA1 PIP PRH1 LMAN1L HPX PMP2 SDK1 UGT2B28 LZTS1 ZNF562 ERO1B TPD52L1 BASP1 POLH TP53INP1
EMILIN1 TNFRSF11B DPF3 MORN4 CHCHD7 HOGA1 DNAH10 ADTRP PCDHB16 PEX19 RINL TMED3 ADGRB2 ABI3BP KIF21B L3MBTL3 EXTL3 LPCAT2 TIPARP MN1 CGREF1 MLIP CHPF2 TTC39A PCDHGA5
ANKRD11 P2RX5 MSTO1 SUCO RAB6B SLC12A8 SPRED1 MYRF CCND2 F5 MAPRE3 NANOS1 HSPG2 GNE VMAC BTG2 UCN2 SLC31A2 MFSD2A PTPRE TP63 TPRG1 SIRPA ACOX2 ZNF608
SCGB2A1 TMTC3 TMEM100 CYP27B1 MYLK RHCE A1BG HMGCS2 CDH3 PLA2G4A ACER3 LARGE2 STXBP5 GGTLC1 KCTD4 RHOBTB3 CXCL14 SELENOP MAF CAPN11 C3AR1 PCDHB8 SLA COL2A1 LIFR
CD8A MPZ TMEM63C PEBP4 FZD4 PCDHB13 EDA2R TNS4 FDXR ENTPD3 ADAM23 UGT2B7 APLN CFI MCTP2 MSRB3 DGKA PARD6G CCDC3 RAB9B EMB DENND2B GPT ITGA11 RYR2
MYOM3 NELL2 RYR3 SELENON SEMA3D SLC33A1 SEMA3C KCNAB2 DENND2D ACSL4 SYTL2 ROR2 EDN2 NOMO3 TMC5 BFSP1 CSNK1G1 PRB3 SLC35F3 PRKAB2 NAV2 SERPINB7 CA6 SPATA18 KALRN
KCNT1 IGF1R TUBB3 EFNB1 BOC PLCH2 ACOX1 SLFN11 ITGA3 PXK SEC62 TPST2 TTC6 ASCC3 FNDC3B PDIA5 DNAJB13 SLC12A4 CNTNAP3B RIN2 BMP7 SLC38A10 UGT2B10 DIO2 RPS6KA6
RNF128 PCDHGB4 A2M CD70 RAB7B MFAP2 PDE1C ULBP3 SACK1F NUTM2A PCDHGC5 JAK3 MR1 DSC1 NUAK1 RBM20 CPE TP73 HTR7 ERGIC1 FMOD BNC1 FJX1 PRICKLE2 DGKI
FBXO22 PCDHGB7 PRODH ID4 GAA SLC45A3 POLB SLC39A11 PCDHB14 L1CAM TMEM131 NOL4L PCDHGB5 ENAH NCKAP5 TMEM40 RIN1 NOMO1 CUL7 CELSR2 TTLL7 CYGB PCDHGC4 CES2 UNC5A
ROR1 SHISA9 CSRP1 LCTL TENM3 PRDM1 POMGNT1 RLBP1 GALNT11 CRELD2 CD6 TGFBR2 COL6A2 TRAPPC3L XBP1 UNC80 MARCKSL1 COL16A1 SCAMP5 FAT4 ABTB3 ECI2 CORO2B TMEM50B CAPN6
IL17B TSKU MYT1 NUPR1 UBTD1 PNPO HHIPL2 GSTM1 KSR1 ALDH1A1 GPR155 HS3ST2 FOXA1 TSHZ2 SDCCAG8 MICALL1 MMP14 MMP28 SPTLC3 TRIM3 CYP4X1 ABAT EPHX2 RPS27L SHROOM2
DAPL1 FAT2 RXRA RFLNA DMRTA1 CALD1 CHRM3 FLRT3 RAPGEF5 PLEC ADGRG7 SLC30A1 STON1 ARHGDIB EIF4G3 PLEKHF1 RAB3GAP2 GREB1 DUOX1 KAZN MYLIP DNAI3 BMPR1B CHST3 GPR68
SESN3 SORCS2 CROT MAMDC2 ORMDL3 LRRC31 HAPLN2 LAMA3 SEC61A1 COL5A3 LDLRAD3 HSD17B2 MYL10 PDIA4 GLI3 P2RX6 STIM2 OGDHL ITGA6 ADAMTS20 SOD3 DQX1 ALAD GGT3P SH3RF3
ID3 CCNG1 CDKN1A CEP170 CDC42SE1 PRB2 EGF CEP85L EFR3B DDB2 RDH5 IL17RE LIMK2 TNFRSF10A INAFM2 MVB12B NUTM2E TNRC18 SHC1 TNFSF9 KLHDC2 ERG ATP10B CD52 PNMA8B
TLL1 ADAM15 MIA3 UGT2B11 MEF2D ULBP2 HIVEP3 GLT8D2 BTBD19 GSDME EXT1 ENC1 NOTCH1 PCDHGA11 ANKRD65 RBBP8 TREML1 P4HB ARL15 MMRN2 GJA5 PLD3 IL16 ADAMTS7 PLXNA2
ULBP1 BCHE DAP MDM2 VAV3 LFNG POSTN SDC1 PTCHD4 GNAI1 NFASC ZNF880 EPB41L2 FHDC1 NUTM2G IL31RA GGTLC3 NUTM2B EPHA1 IRX6 CRIM1 WNT5A WASF3 EGFLAM RORC
DST F2RL1 FBXO16 GJA3 LAMP2 GPRASP2 PIR NINJ1 CELF2 CALR TRAM2 SERPINI1 ZNF503 CYS1 COLGALT2 LCE1B ATP10D LOXL1 PCDHGA1 ZNF780B GRK3 GPR87 GABRR1 TERT RHOU
TFAP2B LCAT ASPH ATXN7L1 TREM2 PCDHGB8P FAM13C TM7SF3 LRP1B NECTIN1 PLA2G4F SFRP1 GGT2P SNN CRLF1 TRIP6 DUSP9 CTSO LTB4R2 CYBRD1 SLC20A2 S100A1 TNFSF4 LY6D VASH1
COL7A1 PTPN14 SCARB2 ARHGEF3 HEPH PCDHGB1 ACSS1 PPM1K CSPG4 NCAM1 AEN OSTM1 PRH2 SLC1A3 TMEM63B CEP112 MXD4 RAB29 ANGEL1 TGFB3 F2RL2 PTPRZ1 TANC2 SPDEF GPC1
GPC4 SRPRA CD74 TGFBR3 ACY3 UGT2B17 SNX29P2 GNG7 EDARADD PCDHGA3 TRPC1 RHOBTB2 CHRM1 HAPLN1 ABCA12 SH3BGRL ACER2 GM2A ABHD6 EDEM1 DNAJB12 MAPT MERTK LRPAP1 PSAP
HYOU1 RNF43 UGT2B15 FHAD1 AKAP6 MIMS2 SRGAP3 PDLIM3 DAPK1 SH2B3 ZNF780A PLB1 ASPG PDGFC SLC2A9 SCGB2A2 PBX3 COL22A1 GAS1 PAPSS2 DISP2 SLC4A8 SEC16A RIMS3 LRP4
TTC24 FZD7 XPR1 EME2 DEGS1 THRB LRATD2 GUCY1A2 AGMO PHLDB1 GPRIN3 TMEM263 SCN2A TMEM255B

Study: PMC5637904
